Organism: Drosophila melanogaster
Source: FlyBase phenotype annotations (phenotypic class, or the anatomical structure affected)

Genes whose perturbation gives this phenotype (51):
- ush (u-shaped): ush<TgR+1> (somatic clone) PMID:9367989; ush<VX22> (somatic clone) PMID:9367989
- ptc (patched): ptc<6D> PMID:9102309; ptc<6D> (somatic clone) PMID:9102309; ptc<tuf-1> PMID:9102309
- pnr (pannier): pnr<VX6> PMID:8807299
- mc (microchaetae): mc<2>
- exd (extradenticle): exd<2> (somatic clone) PMID:15634705
- Gas41 (Gas41): Gas41<f05565> PMID:25323651
- caup (caupolican): caup<1> PMID:8892233
- Dr (Drop): Dr<Δ68> (somatic clone) PMID:16093324
- ara (araucan): ara<1> PMID:8892233
- fu (fused): fu<15>
- Scn (Scutenick): Scn<1>
- Su(z)2 (Suppressor of zeste 2): Su(z)2<hs.PS> PMID:8313990
- gcm (glial cells missing): gcm<Pyx> (supernumerary) PMID:11901125
- Ype (Yippee): Ype<eb>
- gro (groucho): gro<E48> (somatic clone) PMID:11719214
- CSN8 (COP9 signalosome subunit 8): CSN8<unspecified> (somatic clone) PMID:18298797
- app (approximated): app<2>
- tup (tailup): tup<isl-1> (somatic clone) PMID:17409113
- dpp (decapentaplegic): dpp<d2> PMID:6804094
- scruff (scruff): scruff<1>
- smo (smoothened): smo<3> (somatic clone) PMID:12900462
- shf (shifted): shf<2>; shf<x33> PMID:15691766
- Psc (Posterior sex combs): Psc<hs.PS> PMID:8313990
- msc (melanoscutellum): msc<1>
- Streak (Streak): Streak<1>
- lawc (leg arista wing complex): lawc<p1> PMID:10388823
- ds (dachsous): ds<38k> (ectopic) PMID:15175250
- tf (trefoil): tf<1>
- seq (sequoia): seq<22> (somatic clone) PMID:11709187
- holn1 (hole-in-one): holn1<c07150> PMID:22140578
- amos (absent MD neurons and olfactory sensilla): amos<Tft> PMID:12702684; amos<Tft> PMID:12702685
- ptg (pentagon): ptg<2>
- al (aristaless): al<ice> PMID:8104704; al<ex> (somatic clone) PMID:9778507; al<130> PMID:8098308; 1 more
- crc (cryptocephal): crc<1> PMID:10924469
- fw (furrowed): fw<1> PMID:9006078; fw<67>; fw<34e> PMID:9006078; 1 more
- vg (vestigial): vg<unspecified>; vg<W>
- kay (kayak): kay<unspecified> PMID:11901120
- ct (cut): ct<K>
- hry (hairy): hry<1> PMID:17246301; hry<41> PMID:17246301
- M(3)80 (Minute (3) 80): M(3)80<1> (heat sensitive) PMID:6795082
- B-H2 (BarH2): B-H2<hs.PH> PMID:10068639
- speck (speck): speck<35A> PMID:32709620; speck<31B> PMID:32709620; speck<MB02738> PMID:32709620
- hh (hedgehog): hh<αTub84B.PB> PMID:9102309
- fj (four-jointed): fj<unspecified>
- CtBP (C-terminal Binding Protein): CtBP<03463> (maternal effect) PMID:9524128
- tri (trident): tri<1>
- en (engrailed): en<1>
- rab (rabbit): rab<1>
- un (uneven): un<K>
- swy (swarthy): swy<1>
- ppo: ppo<5> (somatic clone) PMID:11901120

Further genes annotated to more specific terms (129):
- ac (achaete)
- ap (apterous)
- Appl (beta amyloid protein precursor-like)
- Art3 (Arginine methyltransferase 3)
- AsnRS (Asparaginyl-tRNA synthetase)
- aux (auxilin)
- ber (berrytail)
- betaTub60D (beta-Tubulin at 60D)
- bk (buckled)
- brc (brachymacrochaetae)
- bsc (bent scutellars)
- Burs (Bursicon)
- C62 (C62)
- CG32137 (uncharacterized protein)
- Chi (Chip)
- chif (chiffon)
- chn (charlatan)
- ci (cubitus interruptus)
- crooked-setae (crooked setae)
- cu (curled)
- Cyt-c-d (Cytochrome c distal)
- Dark (Death-associated APAF1-related killer)
- Debcl (Death executioner Bcl-2)
- Delta (delta)
- dhm (dark hairy margins)
- Dph5 (Diphthamide methyltransferase)
- Dscam1 (Down syndrome cell adhesion molecule 1)
- E(f) (Enhancer of forked)
- E(spl)m8-HLH (Enhancer of split m8, helix-loop-helix)
- E(spl)mbeta-HLH (Enhancer of split mbeta, helix-loop-helix)
- ed (echinoid)
- eEF1gamma (eukaryotic translation elongation factor 1 gamma)
- emc (extra macrochaetae)
- Erect (Erect)
- fc (faulty chaetae)
- flw (flapwing)
- fout (fade out)
- frc (fringe connection)
- gbb (glass bottom boat)
- gig (gigas)
- grdf
- grunt
- H (Hairless)
- Hcf (Host cell factor)
- hfp (half pint)
- Hsp83 (Heat shock protein 83)
- hth (homothorax)
- jv (javelin)
- Khc (Kinesin heavy chain)
- lncRNA:SMRG (Scutellar Macrochaetes Regulatory Gene)
- lqfR (liquid facets-Related)
- M(2)58F (Minute (2) 58F)
- M(3)96CF (Minute (3) 96CF)
- M(3)99E (Minute (3) 99E)
- mam (mastermind)
- Mat89Ba (Maternal transcript 89Ba)
- mir-9a (mir-9a stem loop)
- mir-bft (bereft)
- mirr (mirror)
- muc (midline uncoordinated)
- N (Notch)
- NAT1 (NAT1)
- Nop56 (Nop56)
- O-fut1 (O-fucosyltransferase 1)
- Oce (Ocellarless)
- Orc4 (Origin recognition complex subunit 4)
- pad (poils au dos)
- pic (piccolo)
- pit (pitchoune)
- ppan (peter pan)
- Ppcs (Phosphopantothenoylcysteine synthetase)
- pph (polyphenic)
- Pri (Prickly)
- Psn (Presenilin)
- pyd (polychaetoid)
- ra (rase)
- Rab6 (Rab6)
- Rbf (Retinoblastoma-family protein)
- rk (rickets)
- RpL12 (Ribosomal protein L12)
- RpL14 (Ribosomal protein L14)
- RpL32 (Ribosomal protein L32)
- RpLP0-like (Ribosomal protein LP0-like)
- RpS13 (Ribosomal protein S13)
- RpS20 (Ribosomal protein S20)
- RpS23 (Ribosomal protein S23)
- RpS24 (Ribosomal protein S24)
- RpS3 (Ribosomal protein S3)
- rss (reduced scutellars and sternitals)
- S (Star)
- Sam-S (S-adenosylmethionine Synthetase)
- sbr (small bristles)
- sc (scute)
- sca (scabrous)
- scal (scabrous-like)
- sd (scalloped)
- Sirt1 (Sirtuin 1)
- skd (skuld)
- sloth1 (sloth 1)
- sloth2 (sloth 2)
- sm (smooth)
- Smr (Smrter)
- sna (snail)
- SpdS (Spermidine Synthase)
- ss (spineless)
- Ssdp (Sequence-specific single-stranded DNA-binding protein)
- stg (string)
- Su(ss) (Suppressor of spineless)
- sxc (super sex combs)
- tant (tantalus)
- TBPH (TAR DNA-binding protein-43 homolog)
- telegraph (telegraph)
- TER94 (Transitional endoplasmic reticulum 94)
- Tom (Twin of m4)
- Trf2 (TATA box binding protein-related factor 2)
- tsh (teashirt)
- tyw (tiny wing)
- U (Upturned)
- uex (unextended)
- unk (unkempt)
- ups (upright scutellars)
- upt (upturned bristles)
- usdy (unsteady)
- vri (vrille)
- wcd (wicked)
- wdn (wings down)
- wds (will die slowly)
- wg (wingless)
- Zw10 (Zeste-white 10)

Phenotype: scutellum
A small shield-like plate at the posterior of the mesothoracic tergum. Its posterior boundary is the scutoscutellar suture (FBbt:00004602).
Identifier: FBbt:00004587
Parent terms: is a sclerite; part of mesonotum
Child terms with annotated genes: scutellar bristle (146)
